# LINC01148

Organism: Homo sapiens
Source: Enrichr library lncHUB lncRNA Co-Expression
Set type: genes whose expression correlates most with the named gene across public RNA-seq samples
Resource: https://amp.pharm.mssm.edu/lnchub/

Genes (100):
SSX2B, GAGE12J, GMNN, OR52D1, PAGE1, CT47B1, TPTE, RFPL4B, SFRP5, GAGE12H, ANXA13, PAGE2B, F5, ZSCAN5B, XAGE5, P2RX3, PPP4R3C, VTN, TRIM45, KLHL29, ZNF780A, CT47A9, SSX2, PAGE5, MAGEA8,
ZNF730, GAGE12D, CHST4, TKTL2, GAGE12F, CT47A4, SLC44A3, GAGE12C, GAGE12B, ZNF790, FRAS1, GAGE2A, PRKAB2, RELN, OR2B2, SSX1, CSPP1, TAS2R13, LRRC7, PRDM9, GAGE12E, CT47A8, KRTAP20-4, SSX7, ZSCAN23,
CT47A3, TEX13C, SRSF11, CT47A5, UBE2U, MAGEC2, ALPK2, BRDT, ADAM32, CT47A12, DEFB133, OR10J5, GAGE13, GAB4, MYMX, ADAD1, ERFL, PAGE3, TLCD4-RWDD3, HDGFL1, ERICH5, GC, DNAH14, OR51B4, CT47A11,
EFCAB8, CT47A1, ZNF124, GAGE12G, FMO5, FSIP2, FTHL17, CT47A6, TUBA3C, PXT1, RWDD3, PAGE2, SSX3, APCS, OR51M1, CT47A10, HOOK3, SGCZ, CT47A7, OR51B2, GAGE2E, GAGE10, CT47A2, PIGW, PNMA5
